autosomal hemophilia A
Homo sapiens, Rat Genome Database disease ontology annotations

A hemophilia characterized by autosomal inheritance of a Factor VIII deficiency.

Identifier: DOID:0111823
Synonyms: autosomal factor VIII deficiency
Parent terms: is a autosomal genetic disease; is a hemophilia; is a factor VIII deficiency
Evidence codes: IAGP association of genotype and phenotype; IDA direct assay; ISO sequence orthology

Genes annotated directly (4):
- ACVRL1 (activin A receptor like type 1): IAGP from ClinVar PMID:16470589
- F8 (coagulation factor VIII): IAGP from ClinVar; IAGP from ClinVar PMID:10910913; IAGP from ClinVar PMID:11442643; 11 more | treatment, IDA PMID:31899798
- F9 (coagulation factor IX): IAGP from ClinVar PMID:10094553; IAGP from ClinVar PMID:10373456; IAGP from ClinVar PMID:10595634; 1 more
- IFNL4 (interferon lambda 4 (gene/pseudogene)): treatment, IAGP PMID:27904617
